histone deubiquitination (GO:0016578)
Homo sapiens, miEAA, GO Annotations indirect mature

microRNAs (173):
hsa-let-7a-5p, hsa-let-7b-5p, hsa-let-7c-5p, hsa-let-7d-5p, hsa-let-7e-5p, hsa-let-7f-5p, hsa-let-7g-5p, hsa-let-7i-5p, hsa-miR-1-3p, hsa-miR-106b-5p, hsa-miR-10b-5p, hsa-miR-1182, hsa-miR-1207-5p, hsa-miR-1227-3p, hsa-miR-1236-5p, hsa-miR-124-3p, hsa-miR-125a-5p, hsa-miR-125b-2-3p, hsa-miR-127-5p, hsa-miR-1321, hsa-miR-1343-3p, hsa-miR-139-3p, hsa-miR-149-3p, hsa-miR-15a-5p, hsa-miR-15b-5p,
hsa-miR-16-5p, hsa-miR-17-5p, hsa-miR-1827, hsa-miR-183-5p, hsa-miR-18a-3p, hsa-miR-1909-3p, hsa-miR-1915-3p, hsa-miR-193b-3p, hsa-miR-195-5p, hsa-miR-19b-3p, hsa-miR-200c-3p, hsa-miR-202-3p, hsa-miR-202-5p, hsa-miR-20a-5p, hsa-miR-20b-5p, hsa-miR-211-3p, hsa-miR-218-5p, hsa-miR-222-3p, hsa-miR-2355-5p, hsa-miR-26a-5p, hsa-miR-26b-5p, hsa-miR-29c-5p, hsa-miR-3136-3p, hsa-miR-3150b-3p, hsa-miR-3154,
hsa-miR-3157-5p, hsa-miR-3176, hsa-miR-3179, hsa-miR-3190-5p, hsa-miR-3202, hsa-miR-320a-3p, hsa-miR-328-5p, hsa-miR-331-3p, hsa-miR-337-3p, hsa-miR-346, hsa-miR-34b-3p, hsa-miR-361-3p, hsa-miR-361-5p, hsa-miR-3612, hsa-miR-3614-3p, hsa-miR-365a-3p, hsa-miR-3667-3p, hsa-miR-3671, hsa-miR-3680-5p, hsa-miR-376a-5p, hsa-miR-3922-3p, hsa-miR-3926, hsa-miR-412-3p, hsa-miR-4252, hsa-miR-4270,
hsa-miR-4279, hsa-miR-4287, hsa-miR-4292, hsa-miR-4297, hsa-miR-4422, hsa-miR-4433b-3p, hsa-miR-4441, hsa-miR-4458, hsa-miR-4476, hsa-miR-4500, hsa-miR-4524a-3p, hsa-miR-4524b-3p, hsa-miR-4537, hsa-miR-455-3p, hsa-miR-4652-5p, hsa-miR-4685-3p, hsa-miR-4690-3p, hsa-miR-4691-5p, hsa-miR-4704-3p, hsa-miR-4716-3p, hsa-miR-4723-5p, hsa-miR-4728-5p, hsa-miR-4739, hsa-miR-4743-5p, hsa-miR-4756-5p,
hsa-miR-4760-5p, hsa-miR-4763-3p, hsa-miR-4784, hsa-miR-483-3p, hsa-miR-484, hsa-miR-485-5p, hsa-miR-486-3p, hsa-miR-5088-3p, hsa-miR-514a-3p, hsa-miR-514b-3p, hsa-miR-519d-3p, hsa-miR-548s, hsa-miR-5581-5p, hsa-miR-5685, hsa-miR-5698, hsa-miR-570-3p, hsa-miR-587, hsa-miR-605-3p, hsa-miR-607, hsa-miR-615-3p, hsa-miR-637, hsa-miR-642a-3p, hsa-miR-642b-3p, hsa-miR-6499-3p, hsa-miR-650,
hsa-miR-6503-3p, hsa-miR-6516-5p, hsa-miR-670-3p, hsa-miR-6716-5p, hsa-miR-6721-5p, hsa-miR-6722-3p, hsa-miR-6734-3p, hsa-miR-6742-3p, hsa-miR-6749-3p, hsa-miR-6754-3p, hsa-miR-6754-5p, hsa-miR-6756-3p, hsa-miR-6764-5p, hsa-miR-6779-3p, hsa-miR-6782-5p, hsa-miR-6783-3p, hsa-miR-6785-5p, hsa-miR-6791-5p, hsa-miR-6792-3p, hsa-miR-6794-5p, hsa-miR-6795-5p, hsa-miR-6798-5p, hsa-miR-6808-5p, hsa-miR-6825-5p, hsa-miR-6835-3p,
hsa-miR-6845-3p, hsa-miR-6852-5p, hsa-miR-6870-5p, hsa-miR-6876-5p, hsa-miR-6883-5p, hsa-miR-6885-5p, hsa-miR-6887-5p, hsa-miR-6889-3p, hsa-miR-6893-5p, hsa-miR-7106-5p, hsa-miR-7109-5p, hsa-miR-7111-5p, hsa-miR-7155-3p, hsa-miR-765, hsa-miR-766-3p, hsa-miR-8061, hsa-miR-873-3p, hsa-miR-885-5p, hsa-miR-92a-3p, hsa-miR-93-5p, hsa-miR-939-3p, hsa-miR-940, hsa-miR-98-5p
